Gene set: NLRP1 inflammasome complex
Species: Homo sapiens
Database: Enrichr library Jensen COMPARTMENTS
Set type: proteins located in a subcellular compartment
Resource: http://compartments.jensenlab.org/

Genes (32):
AIM2, ATF4, ATN1, BCL2, CARD8, CASP1, CASP5, HSD11B1, IL17A, IL18, IL1B, IL6, KLK7, LRR1, MEFV, NLRC4, NLRC5, NLRP1, NLRP10, NLRP12, NLRP3, NLRX1, NOD1, NOD2, P2RX4,
P2RX7, PANX1, PYCARD, PYDC1, RNGTT, TNFAIP3, XIAP
